Organism: Rattus norvegicus
Source: Alliance of Genome Resources disease annotations
Evidence codes: IEA electronic annotation

Associated genes (1):
- Ank3 (ankyrin 3): implicated via orthology, IEA based on ANK3 (Hsa)

Disease: autosomal recessive intellectual developmental disorder 37
An autosomal recessive intellectual developmental disorder that has material basis in homozygous mutation in the ANK3 gene on chromosome 10q21.
Identifier: DOID:0081202
Synonyms: ANK3-RELATED CONDITION; INTELLECTUAL DISABILITY-HYPOTONIA-SPASTICITY-SLEEP DISORDER SYNDROME; mental retardation, autosomal recessive 37; MRT37
Parent terms: is a autosomal recessive intellectual developmental disorder
